Pathway: IL2 signaling events mediated by STAT5
Species: Mus musculus
Database: NCI-Nature Pathway Interaction Database, Enrichment Map gene sets
Note: members projected from human orthologs

Genes (30):
Bcl2, Bcl2l1, Ccna2, Ccnd2, Ccnd3, Cdk6, Elf1, Fasl, Foxp3, Gab2, Grb2, Il2, Il2ra, Il2rb, Il2rg, Il4, Jak1, Jak3, Lck, Lta, Myc, Pik3ca, Pik3r1, Prf1, Ptpn11,
Shc1, Sos1, Sp1, Stat5a, Stat5b
